ZNF420 (zinc finger protein 420)
Homo sapiens, ChEA3, ARCHS4 co-expression library

Content: the 300 genes whose expression follows the factor's most closely across public RNA-seq samples

Co-expressed genes (300):
SATB1, MED28P7, NKRF, GLCCI1, VPS35, RDH11, EIF2B3, RPL12P30, TDP1, STMN1, SUGT1, PHLPP1, ZNF16, ATR, VMA21, PPAT, LCA5, CWC22, MAPK8, NUP107, MORF4L1, SMIM18, UBE2D1, HSDL1, MLLT11,
SOX11, MEGF9, CXADR, ZNF208, SOX4, RSPH4A, WNK3, GSTA4, UPF1, FNBP1L, RO60, CAMK2D, SRP9, INPPL1, MINK1, HDAC2, SOX6, MGAT4B, SDF4, TUBA1A, NUCB1, SKP1, GNPDA2, AKT1, DOCK7,
NREP, LRRC34P1, ZC2HC1A, ZNF610, PRKCSH, CAPNS1, ATXN7L3, MYH9, NACC1, CDC42BPB, DNM2, GRINA, GPBP1, TMEM259, TBL1XR1, TLN1, LASP1, GNB2, SUPT6H, U2AF2, KIAA0408, MARCHF6, INF2, ZNF286A, DCX,
NELFB, ERF, PPP6R1, FAM120A, UBA6, TAOK2, RAB1B, RRBP1, CENPB, GANAB, FLII, PRUNE1, MYO1C, CAPN7, PRRC2A, NFE2L1, BAG6, SZRD1, ZNF141, TFE3, MOGS, ARF3, PPP1R9B, ANXA11, CHMP4B,
PLXNB2, HDGF, LAMP1, MPPED2, RAB35, RAB5C, PBX2, ETNK1, OGFR, PPP1R12C, SSBP2, PNPLA6, EHBP1L1, HNRNPUL1, INTS1, SCAF1, ARHGDIA, SRSF6, ZNF585A, RUFY3, CTDNEP1, PIGK, ACTN1, ATAT1, P4HB,
GDAP1, ERGIC1, CSNK1G2, GNAI2, ACADVL, LRRC59, PMPCB, WDR1, SH3BP5L, RPS6KA4, ARRDC3, FBRS, PPIL4, PLEKHM2, PLCB3, PTBP2, USP11, ZNF737, SRSF3, ZKSCAN8, PGAP6, ACTN4, VTA1, SRRM2, TRIM25,
ZBTB7B, SNRPN, ATG4C, SMG1P4, ATP1A1, IQCF3, HDLBP, CORO1B, NIBAN2, HNRNPUL2-BSCL2, MYO9B, DNAJC5, PHIP, KLHL7, KIF1C, HNRNPL, SEPTIN9, METTL6, BTBD2, SUMO1, RXRA, ZNF480, ANKRD42, THYN1, SLC38A10,
ZNF738, SBNO2, SNRNP70, CLUH, ZMIZ2, FANCL, PTPN23, LRRC49, PRPF19, NOP9, IER3IP1, CIC, DPYSL2, PTPA, PAIP2, PIEZO1, MAP1B, ZNF708, BTF3L4, EFCAB6, AMN1, PCNX3, REXO1, MAPKAPK2, NCOR2,
BLTP2, CRTAP, LRCH2, PKN1, EAPP, SLC4A2, MAP3K11, ZC3H7B, SCRIB, TRBV12-3, CACUL1, CLCN7, ZNF883, GNB1, MRPS14, TRAF7, FZD3, ZNF286B, CALM2, HNRNPUL2, DNAJA1, EIF4G1, DVL1, SART1, NDST1,
ATN1, CNOT12, ZNF195, MRPL42, JPT1, LRP10, ZDHHC15, PRKACA, BCL9L, TLE5, ZFP82, SLC12A4, DDX5, PACSIN2, ZNF626, RAPGEF1, UBE2V2, LZTS2, FURIN, CD151, PRR12, CD200, ZDHHC5, DAZAP1, EIF4E,
MPRIP, FAM117B, TIMM21, G2E3, LCLAT1, PDS5B, PIP5K1C, TMEM214, APH1A, SEC61A1, SBF1, TTC3, SF1, AASDHPPT, ARFGAP1, SYMPK, ZYX, FLNA, ELOVL6, AP3D1, ZC4H2, ISY1-RAB43, GAK, WSB1, MAFK,
BEX4, ACIN1, ZFP37, PIGP, SEC16A, ARHGEF2, TAF7, ANKRD52, TNRC18, POLR1H, IMMP1L, ARHGEF11, ZNF598, ABCA11P, TRIM8, BAG4, YWHAQ, ANKRD46, SKI, MARK2, PAFAH1B2, KLF16, SLC39A7, MOV10, NAE1
